hemebinding
Homo sapiens, Harmonizome dataset GeneRIF Biological Term Annotations

Interacting selectively and non-covalently with heme, any compound of iron complexed in a porphyrin (tetrapyrrole) ring. (Gene Ontology, GO_0020037)

Set type: biological term
Association: gene-biological term associations from literature-supported statements describing functions of genes
Measurement: association by literature curation

Genes (9):
AMBP CBS CTSD DGCR8 FPR3 HEBP1 IDO1 IDO2 NENF
